vacuole
Candida dubliniensis CD36, Gene Ontology annotations

A closed structure, found only in eukaryotic cells, that is completely surrounded by unit membrane and contains liquid material. Cells contain one or several vacuoles, that may have different functions from each other. Vacuoles have a diverse array of functions. They can act as a storage organelle for nutrients or waste products, as a degradative compartment, as a cost-effective way of increasing cell size, and as a homeostatic regulator controlling both turgor pressure and pH of the cytosol.

Identifier: GO:0005773
Parent terms: is a intracellular membrane-bounded organelle; part of cytoplasm
Child terms with annotated genes: storage vacuole (27); lytic vacuole (27); vacuolar membrane (18); vacuolar lumen (3)
Aspect: cellular component
Evidence codes: IEA electronic annotation

Genes annotated directly (2):
- CPY1 (carboxypeptidase C): located in, IEA
- PHM5 (endopolyphosphatase): located in, IEA

Further genes annotated to more specific terms (35):
- AMS1 (alpha-mannosidase)
- APE2 (metallo-aminopeptidase)
- ATG1 (serine/threonine protein kinase)
- ATG9 (autophagy protein)
- AUT7 (ubiquitin-like protein)
- CD36_04880 (amino acid transporter)
- CD36_06420 (uncharacterized protein)
- CD36_08280 (alkaline phosphatase)
- CD36_15810 (uncharacterized protein)
- CD36_19100 (DNA-binding ATPase)
- CD36_31570 (TOR complex subunit)
- CD36_43770 (calnexin)
- CD36_50910 (palmitoyltransferase)
- CD36_64604 (aspartate/glutamate transporter)
- CD36_71740 (uncharacterized protein)
- CD36_73550 (proteinase B)
- CD36_80160 (uncharacterized protein)
- ENA2 (Na(+)-exporting P-type ATPase)
- HGT7 (sugar porter family MFS transporter)
- HSE1 (ESCRT-0 subunit protein)
- IML1 (Iml1p)
- ISC1 (inositol phosphosphingolipid phospholipase)
- LKH1 (bifunctional aminopeptidase/epoxide hydrolase)
- PHO84 (phosphate transporter)
- PPZ1 (salt homeostasis regulator)
- PTC6 (type 2C protein phosphatase)
- SEC61 (translocon subunit)
- STV1 (Stv1p)
- TOR1 (phosphatidylinositol kinase-related protein kinase)
- TPK2 (cAMP-dependent protein kinase catalytic subunit)
- VMA10 (H(+)-transporting V1 sector ATPase subunit G)
- VMA13 (H(+)-transporting V1 sector ATPase subunit H)
- VPS27 (ESCRT-0 subunit protein)
- VTI1 (v-SNARE protein)
- YCF1 (ATP-binding cassette glutathione S-conjugate transporter)
